Organism: Mus musculus (genes given as human orthologs)
Source: Harmonizome dataset MPO Gene-Phenotype Associations
Set type: phenotype
Association: gene-phenotype associations from phenotyping studies of knockout mice
Measurement: association by various assays depending on phenotype

Genes (7):
ASXL1 LARGE1 MSX2 NDP PXDN RARB TGFB2

Gene set: vitreous body deposition
abnormal accumulation of material in the vitreous body (Mammalian Phenotype Ontology, MP_0006200)
Link: http://www.informatics.jax.org/searches/Phat.cgi?id=MP:0006200
